hindgut morphogenesis (GO:0007442)
Homo sapiens, miEAA, GO Annotations indirect mature

microRNAs (35):
hsa-miR-1-3p, hsa-miR-218-5p, hsa-miR-223-5p, hsa-miR-26b-5p, hsa-miR-31-5p, hsa-miR-3170, hsa-miR-342-5p, hsa-miR-3650, hsa-miR-4260, hsa-miR-4455, hsa-miR-4464, hsa-miR-450a-2-3p, hsa-miR-4643, hsa-miR-4651, hsa-miR-466, hsa-miR-4664-5p, hsa-miR-4748, hsa-miR-4789-3p, hsa-miR-541-3p, hsa-miR-5572, hsa-miR-574-5p, hsa-miR-608, hsa-miR-654-5p, hsa-miR-6737-5p, hsa-miR-6740-5p,
hsa-miR-6747-5p, hsa-miR-6769a-5p, hsa-miR-6769b-5p, hsa-miR-6793-3p, hsa-miR-6812-5p, hsa-miR-6819-5p, hsa-miR-6855-5p, hsa-miR-6867-5p, hsa-miR-92a-2-5p, hsa-miR-95-5p
